histone H3K9 monomethyltransferase activity
Caenorhabditis elegans, Gene Ontology annotations

Catalysis of the reaction: L-lysyl9-[histone H3] + S-adenosyl-L-methionine = H+ + N6-methyl-L-lysyl9-[histone H3] + S-adenosyl-L-homocysteine. This reaction is the addition of a methyl group to the unmethylated lysine residue at position 9 of histone H3, producing histone H3K9me.

Identifier: GO:0140948
Synonyms: histone H3K9 monomethylase activity; histone lysine N-monomethyltransferase activity (H3-K9 specific)
Parent terms: is a histone H3K9 methyltransferase activity
Aspect: molecular function
Evidence codes: IEA electronic annotation

Genes annotated directly (1):
- met-2 (Histone-lysine N-methyltransferase met-2): enables, IEA
